SFMBT1 (Scm like with four mbt domains 1)
Homo sapiens, GTRD 20.06

Method: at least one ChIP-seq meta-cluster of the factor in the promoter, -1000 to +100 bp from the transcription start site

Bound genes (1833):
AAAS, ABCA2, ABCB9, ABCC5-AS1, ABCD4, ABLIM3, AC002310.2, AC004854.2, AC005041.3, AC005332.4, AC005523.1, AC005785.1, AC007250.1, AC008569.1, AC008572.1, AC008764.6, AC008972.1, AC009065.1, AC010997.3, AC015849.2, AC016027.1, AC016405.2, AC016597.2, AC016876.3, AC020978.4,
AC022447.2, AC022509.3, AC025030.2, AC025766.1, AC034102.3, AC044849.1, AC068205.2, AC083843.2, AC090774.2, AC091917.2, AC091965.1, AC092171.4, AC092944.1, AC093503.1, AC096677.2, AC098934.4, AC099552.3, AC100835.1, AC104461.1, AC104506.1, AC104564.4, AC106028.2, AC116021.1, AC126696.1, AC128687.2,
AC132872.2, AC138207.4, AC242426.2, AC242426.3, AC245052.1, ACAA2, ACAD9, ACAP2, ACAP3, ACD, ACTN3, ADAM17, ADAMTS1, ADAP2, ADAT2, ADCY6-DT, ADCY7, ADD3-AS1, ADGRL1-AS1, ADM, ADNP, ADPGK, ADRM1, AFF4, AFF4-DT,
AGAP2-AS1, AGO3, AGPAT1, AGPAT3, AHCTF1, AHNAK, AJUBA, AK1, AKAP17A, AKAP9, AKR1C3, AL023881.1, AL132855.1, AL138831.2, AL158152.2, AL158211.3, AL353708.3, AL449983.1, AL450992.1, AL513211.1, AL592494.2, AL645939.4, AL662844.4, ALAS1, ALDH1A2,
ALDH3B1, ALG10, ALG10B, ALG3, ALG5, ALG9, ALKBH4, ALKBH5, ALYREF, AMACR, AMBRA1, AMN1-AS1, ANAPC11, ANAPC13, ANAPC5, ANGEL2, ANKRD13A, ANKRD13B, ANKRD46, ANKS1A, ANLN, ANO10, ANP32E, ANTKMT, ANTXR1,
ANXA2, ANXA2R, ANXA2R-AS1, AP001160.3, AP001178.1, AP001330.1, AP001363.2, AP004609.3, AP3B1, AP3B2, AP3D1, AP3S1, AP5M1, AP5S1, APAF1, APBA3, APBB3, API5, APPL1, AQP3, AQP5, AQP5-AS1, ARB2A, ARFRP1, ARHGAP21,
ARHGAP26, ARHGAP28, ARHGAP5, ARHGEF2, ARHGEF3, ARHGEF37, ARL2, ARL2-SNX15, ARL2BP, ARL3, ARL6IP1, ARL6IP4, ARPC5L, ART3, ASAH2B, ASAP2, ASB7, ASF1B, ASPSCR1, ASS1, ATAD2, ATF6, ATF6-DT, ATF6B, ATF7,
ATF7-NPFF, ATG12, ATG3, ATG5, ATL1, ATL3, ATP13A2, ATP1A1, ATP1B1, ATP1B3, ATP2B1-AS1, ATP5F1A, ATP5MJ, ATP6V1E1, ATP8B1-AS1, ATPAF2, ATXN1, ATXN7, AURKAIP1, AZIN1, B3GLCT, B4GALT4, BANF1, BBS12, BBS4,
BCAN-AS2, BCAR3, BCAS2, BCCIP, BCL2L13, BCS1L, BEGAIN, BEND3, BEND6, BEST2, BHLHE40, BICD2, BICDL1, BIRC3, BLOC1S5, BLOC1S5-TXNDC5, BLTP1, BMF, BMPR1A, BMS1, BNIP2, BOLA3-DT, BRD3OS, BRD4, BRINP3,
BRPF1, BRWD1, BTBD10, C14orf93, C15orf32, C16orf95-DT, C17orf75, C1QTNF1-AS1, C2CD2L, C2CD3, C2CD5, C2orf42, C2orf48, C2orf76, C5orf22, C6orf62, C6orf89, C7orf25, C9orf78, CA13, CABLES1, CABLES2, CACNA1A, CACTIN, CACYBP,
CALM1, CALM3, CALML4, CALU, CAMSAP2, CAP2, CAPRIN1, CAPZA1, CAPZB, CARNMT1, CARS2, CASKIN2, CASP2, CASP6, CAST, CAT, CAV1, CBFA2T2, CBLL1, CBR3-AS1, CBX3, CBX4, CCAR2, CCDC102B, CCDC150,
CCDC18, CCDC32, CCDC57, CCDC6, CCDC82, CCDC88A, CCDC97, CCNE2, CCNK, CCNO-DT, CCNYL1, CCPG1, CD2BP2, CD55, CDC40, CDC42BPG, CDC42EP4, CDC42SE1, CDC42SE2, CDCA2, CDCA4, CDCA5, CDH3, CDH6, CDK12,
CDK5, CDKL5, CDKN1B, CDKN1C, CEBPG, CELF1, CEMIP2, CEP120, CEP170, CEP290, CEP295, CEP55, CEP63, CEP68, CERS5, CFAP184, CFAP20, CFAP418, CFAP54, CGGBP1, CHCHD7, CHD2, CHD3, CHERP, CHSY1,
CIMAP1B, CIPC, CISD1, CIZ1, CKAP5, CLDN7, CLIC1, CLK3, CLNS1A, CLP1, CMC1, CNEP1R1, CNGA1, CNIH1, CNN2, CNOT1, CNOT10, CNOT6, CNOT7, CNPPD1, CNST, COA4, COG2, COL4A3, COMMD2,
COMMD6, COPS5, COPZ1, COQ8A, CORO1C, CORO7, CORO7-PAM16, COTL1, COX19, COX5A, COX6B1, CPSF3, CREBZF, CROCC, CRYZL2P-SEC16B, CSNK1A1, CSNK1A1L, CSNK1D, CSNK1E, CSNK1G3, CSPP1, CSTF3, CSTF3-DT, CT62, CTCF,
CTNNB1, CTNNBL1, CTSS, CTTN, CUL4A, CXXC5, CXXC5-AS1, CYB5R3, CYP1B1, CYP2E1, CYP39A1, CYP4F3, CYP4V2, CYP51A1, CYREN, DAAM1, DAG1, DAP3, DAXX, DBI, DCAF17, DCTPP1, DCXR, DCXR-DT, DDAH2,
DDB1, DDIT4, DDIT4-AS1, DDX18, DDX31, DDX42, DDX6, DEFB1, DEGS1, DENND4B, DGCR8, DHCR24, DHFR2, DHRS13, DHRS3, DHX16, DHX9, DIP2A, DLD, DLGAP1-AS6, DMAP1, DMXL2, DNA2, DNAH11, DNAJB14,
DNAJC13, DNAJC4, DNAJC9-AS1, DNAL1, DNM1, DNTTIP2, DOCK4, DOK1, DOLK, DONSON, DOP1A, DPAGT1, DPH7, DPP8, DPP9, DPY19L1, DPY19L4, DPYSL2, DRAM1, DRG2, DROSHA, DSCC1, DST, DTNB, DTX3L,
DUOX1, DUSP12, DUSP5, DUSP6, DYNLL1, DYRK3-AS1, DYSF, E2F8, E4F1, EAPP, EBLN3P, EBP, ECE1, ECE2, EFCAB7, EFNA1, EGR1, EHBP1, EHD4, EIF1AD, EIF1B, EIF2A, EIF2D, EIF3A, EIF3F,
EIF4A1, EIF4A2, EIF4B, EIF4ENIF1, EIF4G2, EIF5B, ELAC1, ELF2, ELOF1, ELOVL6, ELP6, EMBP1, EML6, EMP1, ENDOV, ENO1P1, ENO3, ENSG00000184220, ENSG00000188002, ENSG00000203441, ENSG00000203497, ENSG00000203706, ENSG00000203804, ENSG00000214900, ENSG00000218233,
ENSG00000221990, ENSG00000224324, ENSG00000224505, ENSG00000224786, ENSG00000225173, ENSG00000225205, ENSG00000225675, ENSG00000226944, ENSG00000226987, ENSG00000227959, ENSG00000228175, ENSG00000228288, ENSG00000228432, ENSG00000228791, ENSG00000228839, ENSG00000229167, ENSG00000229582, ENSG00000230124, ENSG00000231294, ENSG00000231566, ENSG00000233203, ENSG00000234784, ENSG00000236388, ENSG00000236677, ENSG00000237004,
ENSG00000237864, ENSG00000238123, ENSG00000240790, ENSG00000240875, ENSG00000243440, ENSG00000243766, ENSG00000244265, ENSG00000244879, ENSG00000245322, ENSG00000246560, ENSG00000248652, ENSG00000248668, ENSG00000249085, ENSG00000249206, ENSG00000250762, ENSG00000251131, ENSG00000251161, ENSG00000253721, ENSG00000253861, ENSG00000254064, ENSG00000254554, ENSG00000255073, ENSG00000255198, ENSG00000255254, ENSG00000255513,
ENSG00000255568, ENSG00000255966, ENSG00000256879, ENSG00000256950, ENSG00000257052, ENSG00000257390, ENSG00000257818, ENSG00000258384, ENSG00000258457, ENSG00000258503, ENSG00000258655, ENSG00000258704, ENSG00000258957, ENSG00000259132, ENSG00000259164, ENSG00000259251, ENSG00000259347, ENSG00000259475, ENSG00000259788, ENSG00000259943, ENSG00000260219, ENSG00000260281, ENSG00000260342, ENSG00000260430, ENSG00000260498,
ENSG00000260927, ENSG00000261242, ENSG00000261575, ENSG00000261717, ENSG00000263045, ENSG00000263370, ENSG00000264093, ENSG00000264193, ENSG00000266036, ENSG00000266441, ENSG00000266959, ENSG00000267001, ENSG00000267147, ENSG00000267174, ENSG00000267422, ENSG00000267530, ENSG00000267628, ENSG00000267699, ENSG00000267858, ENSG00000268336, ENSG00000270177, ENSG00000270228, ENSG00000270993, ENSG00000271119, ENSG00000271332,
ENSG00000271855, ENSG00000272172, ENSG00000272282, ENSG00000272524, ENSG00000273154, ENSG00000273734, ENSG00000274259, ENSG00000274430, ENSG00000274760, ENSG00000274798, ENSG00000275589, ENSG00000275646, ENSG00000276609, ENSG00000276784, ENSG00000277830, ENSG00000278144, ENSG00000279518, ENSG00000279590, ENSG00000279610, ENSG00000279689, ENSG00000280129, ENSG00000280132, ENSG00000280426, ENSG00000281311, ENSG00000282836,
ENSG00000282988, ENSG00000283321, ENSG00000283529, ENTPD3-AS1, ENTR1, EPB41, EPB41L4B, EPN1, ERAP2, ERBB2, ERBB3, ESR2, ESRP2, ETF1, ETV5, EXD2, EXD3, EXOC2, EXOC5, EXOSC1, EXTL2, EXTL3, EYA4, F11R, FAABTP,
FAM133B, FAM162A, FAM186A, FAM217A, FAM217B, FAM228B, FAM3C, FAM50B, FANCA, FANCL, FASTKD3, FBF1, FBRS, FBXL16, FBXL7, FBXO2, FBXO24, FBXO43, FBXO44, FBXO45, FBXO9, FBXW11, FCHO2, FCHSD2, FEM1A,
FERRY3, FGD6, FGF9, FHL1, FIBCD1, FIRRM, FKBP7, FKBP8, FLAD1, FLJ38576, FLYWCH1, FOXC2, FOXJ3, FOXO3, FOXP4, FOXP4-AS1, FRA10AC1, FRAT1, FREM2, FRG1HP, FRS3, FSCN1, FUNDC1, FURIN, FXN,
FZD10, FZD10-AS1, G6PC3, GAA, GABPB1, GABPB2, GADD45GIP1, GALE, GALNT10, GALNT18, GAN, GAPDH, GART, GAS1RR, GATA6, GATAD2B, GATM, GCHFR, GDPD5, GEMIN8, GFI1B, GFUS, GGA3, GINS3, GK5,
GLB1, GLI3, GMEB2, GMNN, GNAI2, GNAL, GNB2, GNPNAT1, GOLGA4, GOLM2, GON7, GPAT3, GPHN, GPNMB, GPT2, GRAMD4, GSE1, GTF2H1, GTF2I, GTF3C3, GTF3C4, GTPBP3, GUCD1, GVQW3, GYG1,
H1-10, H1-4, H2AC20, H2AC7, H2AZ1, H2AZ2-DT, H2BC26, H2BC4, H2BC7, H4C16, HADH, HARS1, HARS2, HCFC1R1, HCG27, HDHD5-AS1, HEATR5A, HEATR5A-DT, HECW2, HEG1, HEXIM2, HGSNAT, HIF3A, HINT1, HINT3,
HIPK3, HIRA, HIVEP1, HMG20A, HMGA1, HMGB1, HMGN3, HMGXB3, HMMR, HMOX1, HNRNPF, HNRNPH3, HNRNPLL, HNRNPR, HNRNPUL2, HNRNPUL2-BSCL2, HOXA13, HOXA6, HOXB6, HOXC9, HPS5, HRK, HSD17B1-AS1, HSP90AA1, HSPA1A,
HSPA1L, HSPA5, HSPA5-DT, HTR1A, HUS1, HUWE1, HYCC2, HYOU1, ID2, ID2-AS1, ID3, IDH1, IFI6, IFT20, IFT74, IKBIP, IKBKB, IKBKB-DT, IKBKG, IL19, IL1RAP, IL23A, IL5, IL6R, IMP4,
ING1, INHBA, INHBA-AS1, INO80B, INO80B-WBP1, INTS1, INTS5, IPMK, IPPK, ISG20, IST1, ITGB1BP1, ITGB3BP, ITGB5, ITPR1, JAKMIP2, JPT1, JPX, KANK2, KANSL1, KANSL1-AS1, KANSL1L, KANSL2, KAZALD1, KCNJ6,
KCNQ5, KCTD10, KCTD15, KCTD6, KCTD9, KDM1B, KDM6B, KIAA0825, KIF1B, KIF22, KIF26A, KIFC2, KIFC3, KLC2, KLF2-DT, KLHDC10, KLHL20, KLHL24, KLHL29, KLRG1, KMT5B, KNTC1, KPNB1, KPNB1-DT, KYAT1,
LAMTOR5, LAMTOR5-AS1, LBX1-AS1, LCN8, LDB1, LEMD2, LFNG, LIFR, LIN54, LINC00857, LINC00886, LINC01089, LINC01260, LINC01547, LINC01600, LINC01686, LINC01703, LINC01931, LINC02226, LINC02324, LINC02418, LINC02868, LINC03014, LINC03015, LINS1,
LIPT2, LIPT2-AS1, LMBR1, LNPEP, LOC100420803, LOC100420990, LOC101927609, LOC101927687, LOC101927702, LOC101928450, LOC104613533, LOC105369167, LOC105370532, LOC105372165, LOC105372480, LOC105378482, LOC124900193, LOC124903629, LOC124905134, LOC124909376, LOC645405, LONRF3, LPCAT1, LPXN, LRG1,
LRP12, LRP4-AS1, LRP6, LRPPRC, LRRC1, LRRC23, LRRC8A, LRRN4, LRSAM1, LRWD1, LSM6, LSR, LTAP1, LUC7L, LUC7L2, LYPD8, LYSMD4, LYVE1, LZIC, M6PR, MACF1, MAD1L1, MAF1, MAFK, MAGEF1,
MAGI2, MAIP1, MAP3K3, MAP3K5, MAP4K3, MAP4K3-DT, MAP4K5, MAPK1IP1L, MAPK6, MAPK6-DT, MAST1, MATCAP2, MAU2, MBD2, MBTD1, MCAM, MCCC1, MCEE, MCFD2, MCL1, MCMBP, MDM2, MED10, MED25, MED30,
MED4, MEF2A, MEIS1, MEIS2, MEMO1, METTL15, METTL16, METTL18, METTL8, MEX3B, MFHAS1, MGA, MGME1, MGST3, MHENCR, MICB, MID1IP1, MIER1, MIR17HG, MIR1915, MIR1915HG, MIR31, MIR3137, MIR3621, MIR3661,
MIR4289, MIR4458HG, MIR4512, MIR4749, MIR5188, MIR5585, MIR5689HG, MIRLET7IHG, MISO1, MIX23, MKKS, MLXIPL, MMRN2, MOGS, MOV10, MPHOSPH10, MPI, MPIG6B, MPLKIP, MPV17, MRAS, MRGBP, MRPL1, MRPL13, MRPL17,
MRPL38, MRPL40, MRPL47, MRPL51, MRPL54, MRPL55, MRPS14, MRPS15, MRPS2, MRPS23, MRPS30, MRPS30-DT, MRPS7, MSH5, MSLN, MT2A, MTARC1, MTBP, MTCL2, MTF2, MTHFD2L, MTRR, MUC19, MUCL3, MUS81,
MYO5A, MZF1, MZT2B, NAA15, NAPEPLD, NAPG, NARF, NARF-AS2, NAXD, NAXE, NCAPD2, NCK1-DT, NCOA3, NCOA4, NDRG1, NDUFA8, NDUFAF6, NDUFB2, NDUFB3, NDUFB5, NDUFC1, NDUFC2, NDUFC2-KCTD14, NDUFS7, NDUFV3,
NEAT1, NEDD1, NEGR1, NELFA, NEMP2, NEMP2-DT, NEO1, NETO2, NF1P6, NFE2L1, NFE2L1-DT, NFIA, NFIB, NFKBIA, NFS1, NHLRC3, NIPAL1, NIPBL, NLRP10, NLRP11, NMNAT1, NOD1, NOL4L, NOP16, NOXA1,
NPHP3, NPHP3-AS1, NPL, NPR1, NPR3, NR2F1, NR2F2, NR4A2, NREP, NRIP1, NSMAF, NSUN2, NSUN3, NTMT1, NTPCR, NUCB2, NUCKS1, NUDCD2, NUDT18, NUDT3, NUP188, NUP214, NXF1, OARD1, OAZ1,
ODAD3, OGDH, OGT, OPHN1, OPRL1, OR4C10P, ORAI1, OSCP1, OSGIN2, OTULIN, OTULIN-DT, P2RY6, P3H1, P4HTM, PAAF1, PABIR1, PABPC1, PACSIN3, PAFAH2, PALS1, PAN2, PARAIL, PARD6A, PARP1, PARP2,
PARP6, PBX3, PCBP1-AS1, PCDH7, PCDH9, PCDHB1, PCF11, PCID2, PCM1, PCNT, PCNX4, PDCD4, PDCD6IP, PDE2A, PDE2A-AS1, PDE3A, PDE8A, PDGFA, PDK1, PDXDC1, PDXK, PDZD2, PEAK1, PEBP4, PER1,
PER3, PEX26, PEX3, PFKM, PFN2, PGAM5, PGAP3, PGBD2, PHF21A, PHF8, PHGDH, PHIP, PHTF2, PI4K2A, PIAS1, PIDD1, PIERCE1, PIERCE2, PIGH, PIGU, PIK3AP1, PIK3IP1, PIKFYVE, PIM3, PIP5K1A,
PIR, PJA2, PKM, PKN2, PLA2G4E-AS1, PLAA, PLAAT3, PLAG1, PLCD3, PLCXD2, PLD3, PLEKHB2, PLIN3, PLK2, PLK3, PLSCR1, PLXND1, PMF1, PMF1-BGLAP, PMPCA, PNRC1, POFUT1, POFUT3, POFUT4, POLA1,
POLD3, POLH, POLR1F, POLR1G, POLR1H, POLR1HASP, POLR3B, PON3, POP4, POR, PPARG, PPCDC, PPFIA2, PPIC, PPM1A, PPME1, PPOX, PPP1R13L, PPP1R37, PPP1R3D, PPP2CA, PPP2CB, PPP2R5A, PPP2R5E, PPP5D1P,
PPP6R2, PRC1, PRDX1, PRKAB2, PRKCD, PRKCSH, PRKCZ, PRKCZ-DT, PROSER1, PRR11, PRSS21, PSMB9, PSMC3, PSMD9, PTBP1, PTBP3, PTEN, PTOV1, PTP4A1, PTPN18, PTPN9, PTRH1, PUM1, PUS1, PUS7,
PUSL1, PWWP2A, PYCR1, PYCR2, QSOX1, R3HDM1, RAB10, RAB11FIP1, RAB11FIP3, RAB14, RABEPK, RACK1, RAD23B, RAD50, RAD51AP1, RAD9A, RAET1E-AS1, RAF1, RALGPS1, RANBP9, RAPGEF3, RASSF8-AS1, RBIS, RBM12B, RBM12B-DT,
RBM39, RBP4, RBPJ, RCCD1, RCN2, RCOR3, RESF1, RETREG2, REX1BD, RFK, RFX1, RFX7, RGL1, RGS13, RGS19, RGS2, RGS3, RGS6, RHOBTB1, RHOF, RHOV, RICTOR, RIF1, RIMKLB, RIMOC1,
RINT1, RIOX1, RIPK1, RLIG1, RN7SL181P, RN7SL197P, RN7SL329P, RN7SL862P, RNA5SP146, RNASEH2C, RNF169, RNF207, RNF216, RNF4, RNF41, RNU6-2, RNU6-21P, RNU6-942P, RNU6ATAC, RNU7-13P, RNU7-152P, RNVU1-7, ROCK2, ROMO1, RPL18A,
RPL23AP79, RPL35, RPL5P34, RPLP2, RPS2, RPS26, RPS7, RPS9, RPUSD2, RRM2, RSRC1, RWDD1, RXRA, S100A10, S100A16, SAAL1, SAMD11, SAPCD2, SARAF, SASS6, SBF2, SCAF4, SCAMP1, SCAMP5, SCLY,
SCO2, SDCCAG8, SDHAP3, SEC13, SEC14L1, SEC22A, SEC23IP, SEC61G, SECISBP2L, SELENOS, SEMA3A, SEMA4A, SEPTIN2, SEPTIN9, SERINC4, SERP1, SERPINB6, SERPINB8, SERPINI2, SERTAD1, SETD3, SETD4, SETD5, SF3A3, SF3B2,
SFR1, SFXN2, SGSM1, SH2D4A, SH3BGRL3, SH3BP2, SH3RF1, SH3RF2, SHARPIN, SHLD3, SHTN1, SIAH2, SIN3A, SIPA1L1, SIX2, SKA2, SLC11A2, SLC19A2, SLC1A4, SLC22A15, SLC22A4, SLC25A20, SLC25A27, SLC25A36, SLC25A39,
SLC25A4, SLC27A3, SLC29A2, SLC2A4RG, SLC33A1, SLC35A4, SLC35A5, SLC35C1, SLC35G1, SLC35G2, SLC38A1, SLC38A2, SLC39A13, SLC39A14, SLC39A3, SLC41A1, SLC44A1, SLC45A4, SLC4A2, SLC4A5, SLC60A2, SLC60A2-DT, SLC7A6, SLCO4A1, SLCO4A1-AS1,
SLF1, SLMAP, SLPI, SLTM, SLX4IP, SLX9, SMAD3, SMAD5, SMAD6, SMAD7, SMG7, SMIM13, SMNDC1, SMPD4, SMPDL3A, SNAPC5, SNAPIN, SND1, SNHG15, SNHG25, SNHG28, SNHG5, SNHG7, SNORA40, SNORA48,
SNORA50C, SNORA78, SNORD104, SNORD114-18, SNORD114-19, SNORD12C, SNORD35B, SNORD63, SNORD95, SNRPA1, SNRPA1-DT, SNRPD3, SNRPE, SNX12, SNX30, SNX30-DT, SNX33, SNX7, SNX9, SOAT1, SOCS2, SON, SORBS1, SOX7-AS1, SP4,
SPART, SPART-AS1, SPATS2, SPEN, SPHK1, SPPL2A, SPRED1, SPRY2, SPTAN1, SPTBN1, SPTLC2, SQLE, SQLE-DT, SRBD1, SRD5A1, SRP54, SRP9, SRSF9, SS18, SS18L2, SSB, SSBP1, SSBP2, SSX2IP, ST20,
ST20-MTHFS, ST6GALNAC2, ST7L, STARD4, STARD4-AS1, STARD7, STAT1, STAT5A, STEAP2-AS1, STIP1, STK10, STRBP, STT3B, STX16, STX16-NPEPL1, STX18, STX18-AS1, STX6, SUB1, SUCO, SUGCT, SUGP1, SULT1A1, SUN1, SUN2,
SVIL-AS1, SYNM, SYP, SYT17, TACO1, TADA2A, TADA2B, TAF11, TAF13, TAF15, TAF1D, TAF4B, TANC1, TANGO6, TAP1, TAX1BP1-AS1, TBC1D13, TBC1D14, TCF12, TCF25, TCHP, TCTN3, TDRD7, TDRKH, TDRKH-AS1,
TEFM, TENT4A, TFAM, TFAP2A, TFAP4, TFB2M, TFEB, TGDS, TGFB1I1, THAP12, THAP7, THOC1, THSD4, THUMPD3-AS1, TIA1, TICAM1, TIGIT, TIMCC, TIMM44, TINAGL1, TIPARP, TIPIN, TKFC, TLK1, TLL1,
TM2D3, TMC1, TMC5, TMCC2, TMCO1, TMCO4, TMED2, TMED5, TMEM127, TMEM135, TMEM170A, TMEM179B, TMEM198B, TMEM222, TMEM243, TMEM250, TMEM259, TMEM39A, TMEM41B, TMEM44, TMEM50B, TMEM60, TMPPE, TMTC3, TMX3,
TNC, TNFAIP1, TNFSF13, TNIK, TNPO1, TNRC18, TNRC6A, TOMM6, TOP3A, TOR1AIP1, TOR4A, TP53BP2, TP53I13, TP53I3, TPGS1, TPM2, TPMT, TPRA1, TPT1P5, TRA2B, TRAPPC13, TRERF1, TRIM2, TRIM23, TRIM27,
TRIM45, TRIM47, TRIM52, TRIO, TRMO, TRMT11, TRMT13, TROAP, TRPM7, TSC1, TSEN15, TSEN54, TSKU, TSKU-AS1, TSLIG3B, TSR2, TSR3, TSTD3, TTC24, TTC33, TTC9C, TTLL11, TUBGCP5, TUSC2, TUT7,
TWSG1-DT, TXLNG, TYMS, TYW5, U2SURP, U2SURP-AS1, UACA, UBAP2L, UBC, UBE2D2, UBE2D3, UBE2L5, UBE2M, UBE2Q2, UBE3B, UBR7, UBTD1, UBXN2B, UCKL1, UCP2, UGGT1, UGGT2, UNC45A, UNC5B, UROS,
USP20, USP3, USP36, USP47, USP54, USP8, USP9X, USPL1, UTP14A, UTP18, UTS2B, VAC14, VAPA, VAV2, VAV3, VAV3-AS1, VDAC1, VEZT, VGF, VGLL4, VHL, VIM, VMA22, VPS13C, VPS13D,
VPS37A, VPS51, VSIG10, VTI1B, WARS1, WASF1, WBP4, WDR11, WDR11-DT, WDR25, WDR31, WDR35, WDR35-DT, WDR36, WDR4, WDR41, WDR45B, WDR53, WDR89, WEE2-AS1, WNT2B, WWC2, WWTR1, WWTR1-AS1, XK,
XKR9, XPA, XPO5, XPO7, XXYLT1, YAF2, YAP1, YARS1, YIPF6, YTHDF2, YWHAQ, YWHAZ, YY1, YY1AP1, Y_RNA, Z83851.1, Z99572.1, Z99943.1, ZBTB20, ZBTB21, ZBTB35, ZBTB49, ZBTB9, ZC3H12A, ZC3H6,
ZC3H7A, ZCCHC2, ZDHHC16, ZDHHC23, ZDHHC24, ZDHHC5, ZER1, ZFAND3, ZFAND3-DT, ZFAND5, ZFAND6, ZFAS1, ZFAT, ZFP36, ZFP91, ZFPL1, ZFX, ZFX-AS1, ZGPAT, ZIC2, ZMIZ1, ZMPSTE24, ZNF142, ZNF143, ZNF143-AS1,
ZNF160, ZNF18, ZNF195, ZNF205, ZNF213-AS1, ZNF268, ZNF277, ZNF280B, ZNF280D, ZNF326, ZNF34, ZNF367, ZNF436, ZNF436-AS1, ZNF449, ZNF451, ZNF503, ZNF503-AS2, ZNF627, ZNF639, ZNF688, ZNF695, ZNF696, ZNF75D, ZNF76,
ZNF79, ZNF823, ZNFX1, ZNRF2, ZRANB3, ZSCAN21, ZSWIM6, ZXDB
